# glucose metabolism disease

Organism: Saccharomyces cerevisiae S288C
Source: Alliance of Genome Resources disease annotations
Further genes annotated only to more specific terms: 309
Evidence codes: IEA electronic annotation; IMP mutant phenotype; ISS sequence or structural similarity

A carbohydrate metabolic disorder that is characterized by blood glucose levels which cannot be maintained within the normal range.

Associated genes (6):
- EMI2 (putative glucokinase): implicated via orthology, IEA based on Hex-A (Dme)
- HXK1 (hexokinase 1): implicated via orthology, IEA based on Hex-A (Dme), Hex-C (Dme)
- GLK1 (glucokinase): implicated via orthology, IEA based on Hex-A (Dme)
- GCD11 (translation initiation factor eIF2 subunit gamma): implicated, ISS based on EIF2S3 (Hsa) PMID:30878599
- TRM10 (tRNA (guanine(9)-N(1))-methyltransferase): implicated, IMP PMID:25053765; ISS based on TRMT10A (Hsa) PMID:25053765
- HXK2 (hexokinase 2): implicated via orthology, IEA based on Hex-A (Dme), Hex-C (Dme)

Identifier: DOID:4194
Synonyms: disorder of glucose metabolism; glucose metabolic disorder; glucose metabolic disorders; glucose metabolism disorder; glucose metabolism disorders
Parent terms: is a carbohydrate metabolic disorder
Child terms with annotated genes: triosephosphate isomerase deficiency (1); glucose transporter type 1 deficiency syndrome (2); Fanconi-Bickel syndrome (2); phosphoglycerate kinase 1 deficiency (1); prediabetes syndrome (3); hyperinsulinism (67); hyperglycemia (27); Glycosuria (4); diabetes mellitus (280); hypoglycemia (15)
